visual system (part 3 of 4)
Xenopus laevis, Alliance of Genome Resources curated wild-type expression

The sensory system used for sight.

Identifier: XAO:0003198
Parent terms: is a sensory system

Genes expressed here, continued:
- gdf11.L: (NF stage 28, RNA in situ) PMID:20807570
- sox3.S: (NF stage 22, RNA in situ) PMID:18694564; (NF stage 22 to 28, RNA in situ) PMID:15975940; 14 more
- sdha.L: (NF stage 29 and 30, RNA in situ) PMID:15763213
- cirbp.L: (NF stage 22, RNA in situ) PMID:18687117; (NF stage 28, RNA in situ) PMID:9602141; 2 more
- dnmt1.L: (NF stage 26 to 32, RNA in situ) PMID:28634230; (NF stage 35 and 36, RNA in situ) PMID:10673503; 2 more
- slc12a1.L: (NF stage 22, RNA in situ) PMID:15614783
- nr3c1.L: (NF stage 32, RNA in situ) PMID:8135817; (NF stage 22, RNA in situ) PMID:8135817
- zmym3.L: (NF stage 32, RNA in situ) PMID:22196400
- arl13b.L: (NF stage 35 and 36, RNA in situ) PMID:37768732
- runx1.L: (NF stage 33 and 34, RNA in situ) PMID:21069823
- wnt5a.L: (NF stage 28, RNA in situ) PMID:21663658
- nono.L: (NF stage 21, RNA in situ) PMID:22252489; (NF stage 20, RNA in situ) PMID:16281171; 2 more
- vax1.S: (NF stage 26, RNA in situ) PMID:9636075; (NF stage 33 and 34, RNA in situ) PMID:9636075; 2 more
- kcnma1.L: (NF stage 18 to 35/36, RNA in situ) PMID:12867527
- dlx5.L: (NF stage 28, RNA in situ) PMID:27940157; (NF stage 28 to 33/34, RNA in situ) PMID:34414417; 1 more
- mmp1.S: (NF stage 45, RNA in situ) PMID:11357192
- cdc20.L: (NF stage 33 and 34, RNA in situ) PMID:29158442
- hif1a.L: (NF stage 28, RNA in situ) PMID:18303027; (NF stage 33 and 34, RNA in situ) PMID:18303027; 2 more
- inhbb.L: (NF stage 28, RNA in situ) PMID:21529371; (NF stage 23, RNA in situ) PMID:21529371
- pheta2.L: (NF stage 28, RNA in situ) PMID:19681139
- tnni3.L: (NF stage 33 and 34, RNA in situ) PMID:9268569
- rad54l2.L: (NF stage 28 to 35/36, RNA in situ) PMID:14729263; (NF stage 32, RNA in situ) PMID:14729263
- pak1.S (p21 protein (Cdc42/Rac)-activated kinase 1 S homeolog): (NF stage 35 and 36, RNA in situ) PMID:10794083; (NF stage 37 and 38, RNA in situ) PMID:10794083
- prdx1.S (peroxiredoxin 1 S homeolog): (NF stage 18 to 20, RNA in situ) PMID:21920462; (NF stage 27 to 28, RNA in situ) PMID:21920462; 2 more
- flot1.L: (NF stage 32 to 33/34, RNA in situ) PMID:15517583; (NF stage 31, RNA in situ) PMID:15517583; 1 more
- gab1.L: (NF stage 32, RNA in situ) PMID:22196400
- vegt.L: (NF stage 31, RNA in situ) PMID:9012531; (NF stage 23, RNA in situ) PMID:9012531
- ppia.L (peptidylprolyl isomerase A (cyclophilin A) L homeolog): (NF stage 15 to 39, RNA in situ) PMID:15533818; (NF stage 26 to 39, RNA in situ) PMID:15533818; 1 more
- dhfr.L: (NF stage 22, RNA in situ) PMID:26144049; (NF stage 29 and 30, RNA in situ) PMID:26144049; 1 more
- hes7.L: (NF stage 35 and 36 to 37/38, RNA in situ) PMID:11731236
- cnrip1.L: (NF stage 33 and 34, RNA in situ) PMID:25652037
- lrpap1.L: (NF stage 22, RNA in situ) PMID:29877571; (NF stage 31, RNA in situ) PMID:29877571; 1 more
- crygbl.L: (NF stage 29 and 30, RNA in situ) PMID:21896182; (NF stage 26, RNA in situ) PMID:21896182; 1 more
- tle4.S (TLE family member 4, transcriptional corepressor S homeolog): (NF stage 32, RNA in situ) PMID:21089078; (NF stage 22, RNA in situ) PMID:10704855
- slc6a9.S (solute carrier family 6 member 9 S homeolog): (NF stage 33 and 34, RNA in situ) PMID:18262473; (NF stage 35 and 36 to 37/38, RNA in situ) PMID:18262473
- foxb2.S: (NF stage 35 and 36, RNA in situ) PMID:12204271
- gins4.L: (NF stage 31, RNA in situ) PMID:15533822; (NF stage 37 and 38, RNA in situ) PMID:15533822
- usp39.L: (NF stage 26 to 32, RNA in situ) PMID:28634230
- lhx3.L: (NF stage 39 to 40, RNA in situ) PMID:8103491; (NF stage 24 to 26, RNA in situ) PMID:8103491; 5 more
- kdm2b.L: (NF stage 29 and 30, RNA in situ) PMID:26327321
- ddx39a.S: (NF stage 48, RNA in situ) PMID:19900578; (NF stage 37 and 38 to 48, RNA in situ) PMID:19900578; 6 more
- rap1a.L: (NF stage 28, RNA in situ) PMID:29290587
- id3.L: (NF stage 20 to 21, RNA in situ) PMID:7734394; (NF stage 33 and 34 to 37/38, RNA in situ) PMID:14651922; 7 more
- six3.L: (NF stage 13 to 14, RNA in situ) PMID:19167377; (NF stage 17, RNA in situ) PMID:11709186; 33 more
- serpine2.L: (NF stage 26, RNA in situ) PMID:16172975; (NF stage 26, RNA in situ) PMID:38634469; 1 more
- hmg20a.L: (NF stage 42, RNA in situ) PMID:36709316; (NF stage 20, RNA in situ) PMID:36709316; 2 more
- zic5.S (Zic family member 5 S homeolog): (NF stage 19 to 23, RNA in situ) PMID:16871625; (NF stage 23, RNA in situ) PMID:16871625; 3 more
- dbn1.S: (NF stage 22 to 23, RNA in situ) PMID:18007592
- nubp1.L: (NF stage 29 and 30, RNA in situ) PMID:23685253; (NF stage 22, RNA in situ) PMID:23685253
- fgf8.L: (NF stage 29 and 30, RNA in situ) PMID:12128218; (NF stage 35 and 36 to 37/38, RNA in situ) PMID:11731236; 3 more
- pfkfb1.S: (NF stage 40, RNA in situ) PMID:23623824
- kras.L (KRAS proto-oncogene, GTPase L homeolog): (NF stage 26 to 32, RNA in situ) PMID:28634230
- btrc.S: (NF stage 29 and 30, RNA in situ) PMID:26327321
- gabra5.L: (NF stage 40, RNA in situ) PMID:21384470; (NF stage 33 and 34 to 35/36, RNA in situ) PMID:21384470
- rcsd1.L: (NF stage 29 and 30, RNA in situ) PMID:28237811
- slc7a5.S: (NF stage 15, RNA in situ) PMID:30625369; (NF stage 25, RNA in situ) PMID:30625369; 2 more
- id4.S: (NF stage 33 and 34, RNA in situ) PMID:14651922; (NF stage 37 and 38, RNA in situ) PMID:14651922; 4 more
- has2.S (hyaluronan synthase 2 S homeolog): (NF stage 27 to 28, RNA in situ) PMID:15053979; (NF stage 28, RNA in situ) PMID:15053979
- barhl2.S: (NF stage 28 to 35/36, RNA in situ) PMID:25468942
- crk.L: (NF stage 26 to 32, RNA in situ) PMID:28634230
- ywhag.L: (NF stage 40, RNA in situ) PMID:16607644
- bmpr1a.L: (NF stage 32, RNA in situ) PMID:33149137; (NF stage 22 to 23, RNA in situ) PMID:28584091; 1 more
- fabp7.L: (NF stage 66, RNA in situ) PMID:26240339
- fbxo28.S: (NF stage 29 and 30, RNA in situ) PMID:26327321
- xa-1.L: (NF stage 35 and 36, RNA in situ) PMID:9375795
- itgb1.L: (NF stage 25, RNA in situ) PMID:7693527
- slc32a1.S: (NF stage 33 and 34, RNA in situ) PMID:18262473; (NF stage 35 and 36 to 37/38, RNA in situ) PMID:18262473
- tnni2.S: (NF stage 29 and 30, RNA in situ) PMID:12049779
- kcnk5.S: (NF stage 23, RNA in situ) PMID:21529371; (NF stage 25 to 28, RNA in situ) PMID:21529371; 1 more
- gjc1.L: (NF stage 19, RNA in situ) PMID:12456713; (NF stage 25, RNA in situ) PMID:12456713; 2 more
- kalrn.L: (NF stage 28, RNA in situ) PMID:30844509
- mif.L: (NF stage 26, RNA in situ) PMID:15024012
- klf8.L: (NF stage 32, RNA in situ) PMID:26198170
- sdr16c5.L: (NF stage 39, RNA in situ) PMID:22291023; (NF stage 35 and 36 to 39, RNA in situ) PMID:22291023
- ptprt.L: (NF stage 28, RNA in situ) PMID:10727868; (NF stage 41, RNA in situ) PMID:10727868; 2 more
- marveld3.L: (NF stage 15, RNA in situ) PMID:27870636; (NF stage 37 and 38, RNA in situ) PMID:27870636
- foxm1.S: (NF stage 26, RNA in situ) PMID:15744668; (NF stage 16, RNA in situ) PMID:15744668; 4 more
- rbm24.L: (NF stage 37 and 38, RNA in situ) PMID:25217815; (NF stage 32, RNA in situ) PMID:10842088; 2 more
- ccdc88c.S: (NF stage 22 to 44, RNA in situ) PMID:16026968; (NF stage 28, RNA in situ) PMID:16026968
- mst1.S: (NF stage 35 and 36, RNA in situ) PMID:9025073; (NF stage 22, RNA in situ) PMID:9025073; 1 more
- pfkfb3.S: (NF stage 26, RNA in situ) PMID:23623824; (NF stage 40, RNA in situ) PMID:23623824
- maml1.L: (NF stage 35 and 36, RNA in situ) PMID:14584777; (NF stage 25, RNA in situ) PMID:14584777
- nrl.S: (NF stage 28 to 32, RNA in situ) PMID:11231068; (NF stage 33 and 34, RNA in situ) PMID:11231068; 8 more
- hes5.3.L (hes family bHLH transcription factor 5, gene 3 L homeolog): (NF stage 28, RNA in situ) PMID:22954963
- six6.L: (NF stage 32 to 33/34, RNA in situ) PMID:27762356; (NF stage 15 to 41, RNA in situ) PMID:10458609; 12 more
- prdx6.S: (NF stage 27 to 28, RNA in situ) PMID:21920462; (NF stage 23 to 24, RNA in situ) PMID:21920462; 2 more
- pou3f4.L: (NF stage 35 and 36, RNA in situ) PMID:20668882
- rbpms2.L: (NF stage 33 and 34, RNA in situ) PMID:10096065; (NF stage 33 and 34, RNA in situ) PMID:19736324; 6 more
- homez.L: (NF stage 28, RNA in situ) PMID:22001922
- btg2.S: (NF stage 10.5 to 28, RNA in situ) PMID:16179070
- strn.S: (NF stage 37 and 38, RNA in situ) PMID:12204251
- tgfbi.L: (NF stage 33 and 34, RNA in situ) PMID:23246513; (NF stage 35 and 36, RNA in situ) PMID:23246513; 1 more
- cdknx.L: (NF stage 41, RNA in situ) PMID:10589678; (NF stage 47, RNA in situ) PMID:21334323; 12 more
- XB5904899.L: (NF stage 32, RNA in situ) PMID:25690332
- notch1.S: (NF stage 25 to 26, RNA in situ) PMID:8626010; (NF stage 35 and 36, RNA in situ) PMID:10940620; 7 more
- erf.S (ETS2 repressor factor S homeolog): (NF stage 28, RNA in situ) PMID:23824578; (NF stage 18, RNA in situ) PMID:23824578; 1 more
- hdgf.L (heparin binding growth factor L homeolog): (NF stage 35 and 36, RNA in situ) PMID:18094028
- uckl1.L: (NF stage 20, RNA in situ) PMID:21069826; (NF stage 32 to 37/38, RNA in situ) PMID:21069826
- efhc1.L: (NF stage 32, RNA in situ) PMID:26783883
- hnrnpl.L: (NF stage 20, RNA in situ) PMID:18521943; (NF stage 32, RNA in situ) PMID:18521943
- gabbr1.L: (NF stage 33 and 34 to 35/36, RNA in situ) PMID:21384470; (NF stage 40, RNA in situ) PMID:21384470; 2 more
- sh3bgr.L: (NF stage 32, RNA in situ) PMID:26116879; (NF stage 35 and 36, RNA in situ) PMID:26116879; 1 more
- twsg1.S: (NF stage 27, RNA in situ) PMID:15005575; (NF stage 33 and 34, RNA in situ) PMID:15005575
- rasgrp2.L: (NF stage 35 and 36, RNA in situ) PMID:18539143
- slc6a1l.S: (NF stage 40, RNA in situ) PMID:16506195
- hes5.S: (NF stage 40, RNA in situ) PMID:9698439
- gbx2.S: (NF stage 23, RNA in situ) PMID:15975940
- mlec.S: (NF stage 32, RNA in situ) PMID:18524852
- neff1.L: (NF stage 51, RNA in situ) PMID:10870090; (NF stage 66, RNA in situ) PMID:8989651; 2 more
- cdk1.S: (NF stage 26 to 32, RNA in situ) PMID:28634230
- baz2b.S: (NF stage 27, RNA in situ) PMID:22826267; (NF stage 35 and 36, RNA in situ) PMID:22826267; 2 more
- bmpr1a.S: (NF stage 28 to 29/30, RNA in situ) PMID:17294367; (NF stage 33 and 34 to 35/36, RNA in situ) PMID:25156440; 3 more
- foxo3.L: (NF stage 2 (2-cell) to 32, RNA in situ) PMID:15567714
- adrm1.S: (NF stage 35 and 36, RNA in situ) PMID:10610020
- akirin2.L: (NF stage 21, RNA in situ) PMID:28193841; (NF stage 29 and 30, RNA in situ) PMID:28193841; 1 more
- ahr.L: (adult frog stage, RNA in situ) PMID:12893265; (NF stage 26 to 32, RNA in situ) PMID:28634230
- sf3b4.S: (NF stage 28, RNA in situ) PMID:26874011; (NF stage 25 to 28, RNA in situ) PMID:26874011; 1 more
- lrp5.L: (NF stage 35 and 36, RNA in situ) PMID:12204281; (NF stage 28, RNA in situ) PMID:12204281
- vcan.L: (NF stage 22, RNA in situ) PMID:18956330; (NF stage 16, RNA in situ) PMID:18956330
- nog2.L: (NF stage 26, RNA in situ) PMID:16168719; (NF stage 25, RNA in situ) PMID:27389985
- ptpn13.L: (NF stage 26 to 29/30, RNA in situ) PMID:16086323; (NF stage 28, RNA in situ) PMID:16086323
- slc25a10.L: (NF stage 35 and 36, RNA in situ) PMID:18492243
- sox3.L: (NF stage 25 to 28, RNA in situ) PMID:26864374; (NF stage 18, RNA in situ) PMID:27576864; 2 more
- ube2i.L (ubiquitin conjugating enzyme E2 I L homeolog): (NF stage 32, RNA in situ) PMID:20801111; (NF stage 25, RNA in situ) PMID:20801111; 1 more
- foxg1.L: (NF stage 32, RNA in situ) PMID:33149137; (NF stage 17, RNA in situ) PMID:12975341; 7 more
- jup.L: (NF stage 33 and 34, RNA in situ) PMID:1397690; (NF stage 28, RNA in situ) PMID:1397690
- kidins220.L: (NF stage 37 and 38, RNA in situ) PMID:24307304; (NF stage 22, RNA in situ) PMID:24307304; 2 more
- sulf1.L: (NF stage 29 and 30 to 44, RNA in situ) PMID:18617162; (NF stage 33 and 34, RNA in situ) PMID:19059363; 2 more
- tgif1.S: (NF stage 18, RNA in situ) PMID:18816846; (NF stage 24, RNA in situ) PMID:18816846
- med27.L: (NF stage 29 and 30, RNA in situ) PMID:12112470; (NF stage 19 to 32, RNA in situ) PMID:12112470
- cfp.L: (NF stage 29 and 30, RNA in situ) PMID:18956346; (NF stage 33 and 34, RNA in situ) PMID:27389986; 2 more
- rfx5.L (regulatory factor X5 L homeolog): (NF stage 24, RNA in situ) PMID:22227339; (NF stage 26, RNA in situ) PMID:22227339
- aifm2.S: (NF stage 24, RNA in situ) PMID:15254896; (NF stage 28, RNA in situ) PMID:15254896; 1 more
- frs3.S: (NF stage 35 and 36, RNA in situ) PMID:25446028; (NF stage 20, RNA in situ) PMID:25446028; 3 more
- adgra2.L: (NF stage 29 and 30, RNA in situ) PMID:29462671; (NF stage 18 to 23, RNA in situ) PMID:29462671; 2 more
- rai1.S: (NF stage 41, RNA in situ) PMID:24878353; (NF stage 23, RNA in situ) PMID:24878353; 2 more
- tp53.L: (NF stage 40, RNA in situ) PMID:26393999; (NF stage 26 to 32, RNA in situ) PMID:28634230
- bmp4.S: (NF stage 26 to 28, RNA in situ) PMID:17294367
- pou3f1.S: (NF stage 25, RNA in situ) PMID:1717323; (NF stage 16 to 23, RNA in situ) PMID:18007592
- apc.S: (NF stage 26 to 32, RNA in situ) PMID:28634230
- rbbp4.L: (NF stage 20, RNA in situ) PMID:19877271; (NF stage 22, RNA in situ) PMID:19877271; 3 more
- otx1.L: (NF stage 32, RNA in situ) PMID:28096217
- tfap2a.L: (NF stage 29 and 30, RNA in situ) PMID:11688555; (NF stage 19 to 20, RNA in situ) PMID:15930016
- atf4.L: (NF stage 18, RNA in situ) PMID:22006799; (NF stage 33 and 34, RNA in situ) PMID:22006799; 2 more
- rheb.L: (NF stage 26 to 32, RNA in situ) PMID:28634230
- cxcl14.L (chemokine (C-X-C motif) ligand 14 L homeolog): (NF stage 28, RNA in situ) PMID:19488965; (NF stage 35 and 36, RNA in situ) PMID:19488965; 1 more
- rbmx.S: (NF stage 20, RNA in situ) PMID:18521943; (NF stage 25, RNA in situ) PMID:18521943
- khsrp.L (KH-type splicing regulatory protein L homeolog): (NF stage 24 to 66, RNA in situ) PMID:16527256
- e2f7.L: (NF stage 26, RNA in situ) PMID:30311321; (NF stage 41, RNA in situ) PMID:30311321; 2 more
- rfx7.L (regulatory factor X7 L homeolog): (NF stage 29 and 30, RNA in situ) PMID:24530844; (NF stage 25, RNA in situ) PMID:24530844
- abi1.L: (NF stage 32, RNA in situ) PMID:22196400
- edn2.L: (NF stage 37 and 38, RNA in situ) PMID:27677704
- cap2.L: (NF stage 40, RNA in situ) PMID:19598124; (NF stage 25, RNA in situ) PMID:19598124; 2 more
- foxa2.L: (NF stage 28, RNA in situ) PMID:8735935
- grem1.L: (NF stage 40, RNA in situ) PMID:9660951; (NF stage 35 and 36 to 40, RNA in situ) PMID:9660951
- chfr.L: (NF stage 26 to 32, RNA in situ) PMID:28634230
- strap.L: (NF stage 29 and 30, RNA in situ) PMID:29781215; (NF stage 26, RNA in situ) PMID:29781215; 1 more
- slc24a5.L (solute carrier family 24 member 5 L homeolog): (NF stage 29 and 30, RNA in situ) PMID:28692664; (NF stage 25, RNA in situ) PMID:28692664; 2 more
- chd3.L: (NF stage 28 to 35/36, RNA in situ) PMID:14729263; (NF stage 28, RNA in situ) PMID:14729263
- lrrn1l.L: (NF stage 39, RNA in situ) PMID:16456849; (NF stage 37 and 38, RNA in situ) PMID:16456849; 6 more
- hes6.L: (NF stage 22, RNA in situ) PMID:11959828
- satpb.L: (NF stage 32, RNA in situ) PMID:11330857
- foxe3.L: (NF stage 37 and 38, RNA in situ) PMID:22185339; (NF stage 37 and 38, RNA in situ) PMID:16172985; 10 more
- lfng.L: (NF stage 29 and 30, RNA in situ) PMID:9533951; (NF stage 29 and 30, RNA in situ) PMID:12967562
- dach1.S: (NF stage 28, RNA in situ) PMID:15893974
- mmp9.S: (NF stage 37 and 38, RNA in situ) PMID:10767082; (NF stage 39, RNA in situ) PMID:10767082; 1 more
- ednra.L: (NF stage 24, RNA in situ) PMID:18775422; (NF stage 29 and 30, RNA in situ) PMID:30125741; 1 more
- prdm10.S: (NF stage 31, RNA in situ) PMID:25690332
- srd5a2.L: (NF stage 33 and 34, RNA in situ) PMID:27373510
- nup93.L: (NF stage 26, RNA in situ) PMID:8952061; (NF stage 33 and 34, RNA in situ) PMID:8952061
- klf11.L: (NF stage 32, RNA in situ) PMID:26198170; (NF stage 25, RNA in situ) PMID:26198170
- klhl25.L (kelch like family member 25 L homeolog): (NF stage 24 to 32, RNA in situ) PMID:12972004
- rock2.L: (NF stage 32 to 35/36, RNA in situ) PMID:26455469
- cacna1f.L: (NF stage 35 and 36 to 37/38, RNA in situ) PMID:19795515; (NF stage 33 and 34 to 35/36, RNA in situ) PMID:19795515; 1 more
- zbtb42.L (zinc finger and BTB domain containing 42 L homeolog): (NF stage 22 to 23, RNA in situ) PMID:18007592
- eomes.L: (NF stage 51, RNA in situ) PMID:9739133
- hnf1a.L: (NF stage 26, RNA in situ) PMID:27820600
- ipo5.L: (NF stage 23, RNA in situ) PMID:10906471; (NF stage 16, RNA in situ) PMID:10906471; 2 more
- adam13.L: (NF stage 20, RNA in situ) PMID:11448768
- calb1.L: (NF stage 35 and 36, RNA in situ) PMID:18492243
- fam222b.S: (NF stage 14 to 18, RNA in situ) PMID:24155242; (NF stage 32, RNA in situ) PMID:24155242; 1 more
- rpl5.S: (NF stage 29 and 30, RNA in situ) PMID:10906471; (NF stage 27, RNA in situ) PMID:10906471
- rfx3.S: (NF stage 26, RNA in situ) PMID:22227339; (NF stage 24, RNA in situ) PMID:22227339
- fzd10.S: (NF stage 35 and 36, RNA in situ) PMID:10446283
- axin1.S (axin 1 S homeolog): (NF stage 32, RNA in situ) PMID:10072781
- atp1b2.S: (NF stage 37 and 38, RNA in situ) PMID:11686233; (NF stage 39, RNA in situ) PMID:11686233
- stim1.L: (NF stage 29 and 30, RNA in situ) PMID:22507908
- pqbp1.L: (NF stage 32, RNA in situ) PMID:25209246; (NF stage 22, RNA in situ) PMID:25209246
- celf5.S: (NF stage 35 and 36, RNA in situ) PMID:19757395; (NF stage 29 and 30, RNA in situ) PMID:19757395
- hmgcs1.L: (NF stage 29 and 30, RNA in situ) PMID:15763213
- kazn.S: (NF stage 25 to 29/30, RNA in situ) PMID:22028074
- dnajc27.L (DnaJ heat shock protein family (Hsp40) member C27 L homeolog): (NF stage 24, RNA in situ) PMID:11960701
- vangl2.L: (NF stage 19 to 24, RNA in situ) PMID:12074560; (NF stage 28, RNA in situ) PMID:12074560
- not.S: (NF stage 29 and 30, RNA in situ) PMID:11944942
- fgfr4.L: (NF stage 33 and 34 to 35/36, RNA in situ) PMID:25156440; (NF stage 19, RNA in situ) PMID:10642793; 1 more
- mief1.S: (NF stage 14 to 18, RNA in situ) PMID:24155242; (NF stage 35 and 36 to 37/38, RNA in situ) PMID:24155242; 2 more
- tk1.L: (NF stage 26 to 32, RNA in situ) PMID:28634230
- tpt1.L: (NF stage 43 to 66, RNA in situ) PMID:26903505
- sfrp2.S: (NF stage 28, RNA in situ) PMID:15977180; (NF stage 23 to 24, RNA in situ) PMID:19224982; 4 more
- epn2.S: (NF stage 13, RNA in situ) PMID:15763213
- lmo3.S: (NF stage 26, RNA in situ) PMID:28584091
- crx.L: (NF stage 20, RNA in situ) PMID:10940620; (NF stage 37 and 38, RNA in situ) PMID:16903786; 6 more
- six6.S: (NF stage 29 and 30, RNA in situ) PMID:11231090; (NF stage 39, RNA in situ) PMID:11231090; 4 more
- twist1.S: (NF stage 18, RNA in situ) PMID:16928367; (NF stage 18, RNA in situ) PMID:21062864; 1 more
- vax1.L (ventral anterior homeobox 1 L homeolog): (NF stage 19, RNA in situ) PMID:11118895; (NF stage 29 and 30, RNA in situ) PMID:11118895; 6 more
- kdm4a.S: (NF stage 26 to 32, RNA in situ) PMID:28634230
- prdx5.L: (NF stage 33 and 34, RNA in situ) PMID:21920462; (NF stage 23 to 24, RNA in situ) PMID:21920462; 4 more
- gnat1.L: (NF stage 35 and 36, RNA in situ) PMID:29530879
- foxp1.S: (NF stage 35 and 36, RNA in situ) PMID:15744668; (NF stage 31, RNA in situ) PMID:15744668
- sh3bp5l.L: (NF stage 27 to 28, RNA in situ) PMID:17981148; (adult frog stage, RNA in situ) PMID:17981148; 1 more
- cdh2.L: (NF stage 19 to 26, RNA in situ) PMID:20643349; (NF stage 26 to 50, RNA in situ) PMID:1286211
- pfkfb2.L: (NF stage 40, RNA in situ) PMID:23623824; (NF stage 26, RNA in situ) PMID:23623824
- nde1.L: (NF stage 26, RNA in situ) PMID:11163258
- cdkn1a.L: (NF stage 32, RNA in situ) PMID:15527964; (NF stage 40, RNA in situ) PMID:26393999; 1 more
- eif5a2.L: (NF stage 32, RNA in situ) PMID:21084603
- robo3.L: (NF stage 33 and 34, RNA in situ) PMID:19961927
- rbm38.L: (NF stage 24, RNA in situ) PMID:14736748; (NF stage 20, RNA in situ) PMID:14736748; 3 more
- twsg2.S (twisted gastrulation homolog 2 S homeolog): (NF stage 33 and 34, RNA in situ) PMID:15005575
- fat1.L: (NF stage 27, RNA in situ) PMID:24801179; (NF stage 19, RNA in situ) PMID:24801179; 3 more
- tprg1.L: (NF stage 32, RNA in situ) PMID:22196400
- gtpbp2.L (GTP binding protein 2 L homeolog): (NF stage 25, RNA in situ) PMID:24858484; (NF stage 35 and 36, RNA in situ) PMID:24858484; 1 more
- cebpb.S: (NF stage 22, RNA in situ) PMID:9831641; (NF stage 29 and 30, RNA in situ) PMID:9831641
- hcn4.S (hyperpolarization activated cyclic nucleotide gated potassium channel 4 S homeolog): (NF stage 29 and 30 to 39, RNA in situ) PMID:28702127; (NF stage 28, RNA in situ) PMID:28702127; 1 more
- ywhae.S: (NF stage 40, RNA in situ) PMID:16607644
- prpf39.L (pre-mRNA processing factor 39 L homeolog): (NF stage 32, RNA in situ) PMID:19681139
- fbxl19.S: (NF stage 26 to 29/30, RNA in situ) PMID:26327321; (NF stage 20, RNA in situ) PMID:26327321; 1 more
- cmtm5.L: (NF stage 19, RNA in situ) PMID:19681139
- ptk7.L: (NF stage 29 and 30, RNA in situ) PMID:7655077
- cnr1.S: (NF stage 33 and 34, RNA in situ) PMID:25652037; (NF stage 43 to 66, RNA in situ) PMID:12900919
- hes5.L: (NF stage 28, RNA in situ) PMID:22954963
- cdc25c.S (cell division cycle 25C S homeolog): (NF stage 26, RNA in situ) PMID:21948711
- chd8.L: (NF stage 28 to 35/36, RNA in situ) PMID:14729263
- adamts9.L: (NF stage 35 and 36 to 37/38, RNA in situ) PMID:29935379; (NF stage 22, RNA in situ) PMID:29935379; 1 more
- ncoa2.L: (NF stage 32 to 46, RNA in situ) PMID:22196400; (NF stage 32, RNA in situ) PMID:22196400
- sox15.L: (NF stage 29 and 30, RNA in situ) PMID:15464588; (NF stage 25, RNA in situ) PMID:15464588
- kazald1.S: (NF stage 40, RNA in situ) PMID:16894599; (NF stage 35 and 36, RNA in situ) PMID:16894599
- barhl2.L: (NF stage 33 and 34 to 35/36, RNA in situ) PMID:29518376
- ywhah.L: (NF stage 40, RNA in situ) PMID:16607644; (NF stage 25, RNA in situ) PMID:16607644
- odc1.L: (NF stage 33 and 34, RNA in situ) PMID:11287202
- alx4.L (ALX homeobox 4 L homeolog): (NF stage 28, RNA in situ) PMID:29896701; (NF stage 33 and 34, RNA in situ) PMID:25446275
- nup188.S: (NF stage 33 and 34, RNA in situ) PMID:21282601
- hesx1.S: (NF stage 28, RNA in situ) PMID:17511981
- pfkfb4.S: (NF stage 40, RNA in situ) PMID:23623824; (NF stage 26, RNA in situ) PMID:23623824
- vps26b.L: (NF stage 32, RNA in situ) PMID:22196400
- atrx.L (ATRX chromatin remodeler L homeolog): (NF stage 28 to 35/36, RNA in situ) PMID:14729263; (NF stage 29 and 30, RNA in situ) PMID:14729263; 1 more
- egfr.L: (NF stage 27 to 28, RNA in situ) PMID:16258939; (NF stage 22 to 44, RNA in situ) PMID:16258939
- sobp.L: (NF stage 16 to 18, RNA in situ) PMID:34414417
- csnk1d.L: (NF stage 66, RNA in situ) PMID:15893604
- kirrel1.L: (NF stage 35 and 36, RNA in situ) PMID:20431116
- ttyh1.L: (NF stage 19 to 20, RNA in situ) PMID:25541457; (NF stage 22 to 23, RNA in situ) PMID:25541457; 4 more
- gli2.L: (NF stage 29 and 30 to 32, RNA in situ) PMID:27320915; (NF stage 41, RNA in situ) PMID:12620982; 5 more
- wnt2b.L: (NF stage 33 and 34, RNA in situ) PMID:22791896; (NF stage 35 and 36, RNA in situ) PMID:27320915; 5 more
- cldn5.L: (NF stage 37 and 38, RNA in situ) PMID:20887567; (NF stage 28, RNA in situ) PMID:20887567; 2 more
- rab11b.S: (NF stage 32, RNA in situ) PMID:20308572
- elapor2.L: (NF stage 40, RNA in situ) PMID:17475571
- ptpra.S: (NF stage 32, RNA in situ) PMID:9671944; (NF stage 27 to 32, RNA in situ) PMID:9671944
- p2ry4.L: (NF stage 28, RNA in situ) PMID:30069871
- tubal3.L: (NF stage 47 to 48, RNA in situ) PMID:29218708
- ckb.L: (NF stage 33 and 34, RNA in situ) PMID:19681139
- cdc45.L: (NF stage 22, RNA in situ) PMID:15533822; (NF stage 26, RNA in situ) PMID:15533822; 2 more
- hspd1.S: (NF stage 32, RNA in situ) PMID:18570684
- pgam5.L: (NF stage 35 and 36, RNA in situ) PMID:28506997; (NF stage 20, RNA in situ) PMID:28506997; 1 more
- eif3c.L: (NF stage 26 to 32, RNA in situ) PMID:28634230
- zeb2.S: (NF stage 13 to 26, RNA in situ) PMID:16518800; (NF stage 22, RNA in situ) PMID:10842070; 5 more
- noct.L: (NF stage 24, RNA in situ) PMID:18716681; (NF stage 28, RNA in situ) PMID:18716681; 2 more
- rmnd5a.L: (NF stage 18, RNA in situ) PMID:25793641; (NF stage 33 and 34, RNA in situ) PMID:25793641; 2 more
- rpl5.L: (NF stage 32, RNA in situ) PMID:9375795
- rock1.L: (NF stage 32 to 35/36, RNA in situ) PMID:26455469
- h3c8.S: (NF stage 28, RNA in situ) PMID:22813747
- tprg1l.L: (NF stage 32, RNA in situ) PMID:22196400
- lrp6.L: (NF stage 33 and 34 to 35/36, RNA in situ) PMID:25156440; (NF stage 28, RNA in situ) PMID:12204281
- purb.S (purine-rich element binding protein B S homeolog): (NF stage 32, RNA in situ) PMID:22196400
- plk1.L: (NF stage 26 to 32, RNA in situ) PMID:28634230
- fbn3.L: (NF stage 39, RNA in situ) PMID:16607639; (NF stage 16, RNA in situ) PMID:16607639
- kdm5b.L: (NF stage 26 to 32, RNA in situ) PMID:28634230
- rbm4b.L (RNA binding motif protein 4B L homeolog): (NF stage 20, RNA in situ) PMID:18521943; (NF stage 28, RNA in situ) PMID:18521943
- myo10.L: (NF stage 37 and 38, RNA in situ) PMID:19718754; (NF stage 31 to 32, RNA in situ) PMID:19718754; 2 more
- prdx3.S: (NF stage 23 to 24, RNA in situ) PMID:21920462; (NF stage 33 and 34, RNA in situ) PMID:21920462; 4 more
- ihh.L: (NF stage 32 to 33/34, RNA in situ) PMID:37768732; (NF stage 35 and 36, RNA in situ) PMID:37768732; 4 more
- wls.L: (NF stage 9 to 32, RNA in situ) PMID:19223472
- irs1.L: (NF stage 32, RNA in situ) PMID:21574211; (NF stage 35 and 36, RNA in situ) PMID:21574211; 3 more
- hmox1.L: (NF stage 32, RNA in situ) PMID:21069826; (NF stage 37 and 38, RNA in situ) PMID:21069826
- glul.S: (NF stage 46, RNA in situ) PMID:22159581
- smo.L: (NF stage 22, RNA in situ) PMID:22309705; (NF stage 20, RNA in situ) PMID:27320915; 4 more
- fgf9.S: (NF stage 33 and 34 to 35/36, RNA in situ) PMID:25156440
- mturn.S: (NF stage 20, RNA in situ) PMID:24095902; (NF stage 31, RNA in situ) PMID:24095902; 1 more
- pcnx1.L: (NF stage 32, RNA in situ) PMID:22196400
- ptch1.L: (NF stage 35 and 36, RNA in situ) PMID:16687448
- gpr50.L: (NF stage 40 to 66, RNA in situ) PMID:9878796
- en1.L: (NF stage 40, RNA in situ) PMID:20534674
- dvl2.L: (NF stage 22, RNA in situ) PMID:19618470; (NF stage 29 and 30, RNA in situ) PMID:19618470; 3 more
- gdf6.S: (NF stage 11 to 32, RNA in situ) PMID:10393114
- srebf2.L: (NF stage 23 to 25, RNA in situ) PMID:24155242; (NF stage 14 to 18, RNA in situ) PMID:24155242; 2 more
- eef1a1.L: (NF stage 66, RNA in situ) PMID:21722626
- lrp2.L: (NF stage 25, RNA in situ) PMID:33500317
- rbp3.L: (NF stage 42, RNA in situ) PMID:16903786; (NF stage 42, RNA in situ) PMID:18956342; 1 more
- mex3b.L: (NF stage 18, RNA in situ) PMID:19542354; (NF stage 22 to 44, RNA in situ) PMID:19542354
- sim2.S: (NF stage 29 and 30 to 35/36, RNA in situ) PMID:11091086; (NF stage 35 and 36, RNA in situ) PMID:11091086
- mtnr1b.L: (NF stage 40 to 66, RNA in situ) PMID:9878796
- musk.S: (NF stage 22, RNA in situ) PMID:10051737; (NF stage 22 to 45, RNA in situ) PMID:10051737; 1 more
- tacc1.L: (NF stage 33 and 34, RNA in situ) PMID:27559128
- rho.L (rhodopsin L homeolog): (NF stage 42, RNA in situ) PMID:28427856; (NF stage 42, RNA in situ) PMID:30055071; 8 more
- eya3.L: (neurula stage, RNA in situ) PMID:17477401; (NF stage 25 to 37/38, RNA in situ) PMID:17477401
- chmp1a.S: (NF stage 37 and 38, RNA in situ) PMID:12204251
- st8sia1.L: (NF stage 35 and 36, RNA in situ) PMID:18095347
- tspan4.S (tetraspanin 4 S homeolog): (NF stage 25, RNA in situ) PMID:22940433
- hey1.L: (NF stage 27, RNA in situ) PMID:24801179; (NF stage 33 and 34, RNA in situ) PMID:24801179
- tbx20.L: (NF stage 29 and 30, RNA in situ) PMID:21490068; (NF stage 33 and 34 to 35/36, RNA in situ) PMID:21490068; 1 more
- fam3c.L: (NF stage 32, RNA in situ) PMID:20059962; (NF stage 24 to 39, RNA in situ) PMID:20059962
- prpsap2.S: (NF stage 33 and 34, RNA in situ) PMID:29158442
- hes4.L (hes family bHLH transcription factor 4 L homeolog): (NF stage 21, RNA in situ) PMID:25997789
- isl1.L (ISL LIM homeobox 1 L homeolog): (NF stage 25, RNA in situ) PMID:17900553; (NF stage 33 and 34, RNA in situ) PMID:17900553; 1 more
- trpv2.L: (NF stage 35 and 36, RNA in situ) PMID:30326274
- socs3.L: (NF stage 33 and 34, RNA in situ) PMID:25403746; (NF stage 24 to 33/34, RNA in situ) PMID:25403746; 1 more
- slc25a5.L: (NF stage 32, RNA in situ) PMID:21084603
- setdb1.L: (NF stage 26 to 32, RNA in situ) PMID:28634230
- cox4i1.L: (NF stage 41, RNA in situ) PMID:30311321; (NF stage 20, RNA in situ) PMID:30311321; 3 more
- dact4.L: (NF stage 24, RNA in situ) PMID:28348214
- fzd5.S: (NF stage 20, RNA in situ) PMID:11335120; (NF stage 35 and 36, RNA in situ) PMID:22028899; 4 more
- ube2c.S: (NF stage 26 to 32, RNA in situ) PMID:28634230
- gins1.S: (NF stage 33 and 34, RNA in situ) PMID:15533822; (NF stage 37 and 38, RNA in situ) PMID:15533822
- ppp2r5e.S (protein phosphatase 2 regulatory subunit B', epsilon S homeolog): (NF stage 33 and 34, RNA in situ) PMID:14522869
- triobp.L: (NF stage 29 and 30, RNA in situ) PMID:20503379
- traf4.L (TNF receptor associated factor 4 L homeolog): (NF stage 32, RNA in situ) PMID:19458200
- nr2f2.L: (NF stage 25, RNA in situ) PMID:8652410; (NF stage 28, RNA in situ) PMID:22562199; 1 more
- sall3.L: (NF stage 32, RNA in situ) PMID:8735940; (NF stage 32, RNA in situ) PMID:19595764; 1 more
- actc1.L: (NF stage 35 and 36, RNA in situ) PMID:1723941
- nme4.L: (NF stage 32, RNA in situ) PMID:19123928; (NF stage 29 and 30, RNA in situ) PMID:19123928; 1 more
- slc27a3.L: (NF stage 29 and 30, RNA in situ) PMID:15614765
- hoxb5.S: (NF stage 31 to 32, RNA in situ) PMID:7813770; (NF stage 29 and 30, RNA in situ) PMID:28791673
- rnf38.L: (NF stage 32, RNA in situ) PMID:28096217
- sox9.L: (NF stage 28, RNA in situ) PMID:27940157; (NF stage 28, RNA in situ) PMID:21309066; 5 more
- myl11.L: (NF stage 33 and 34, RNA in situ) PMID:12454933
- dkk2.L (dickkopf WNT signaling pathway inhibitor 2 L homeolog): (NF stage 40, RNA in situ) PMID:11137016
- spdl1.L: (NF stage 29 and 30, RNA in situ) PMID:15893974
- fgfr2.L: (NF stage 19, RNA in situ) PMID:10642793; (NF stage 32, RNA in situ) PMID:24478172; 1 more
- pax6.S: (NF stage 14 to 20, RNA in situ) PMID:16914488
- pkdcc.2.S: (NF stage 22, RNA in situ) PMID:15614783; (NF stage 26, RNA in situ) PMID:26270962; 5 more
- hoxd9.S: (NF stage 20 to 32, RNA in situ) PMID:11472855; (NF stage 32, RNA in situ) PMID:11472855
- pcdh9.L: (NF stage 1 to 66, RNA in situ) PMID:25414271
- pabpn1.S (poly(A) binding protein, nuclear 1 S homeolog): (NF stage 39, RNA in situ) PMID:11677061; (NF stage 28, RNA in situ) PMID:11677061; 1 more
- tbx2.L: (NF stage 31 to 37/38, RNA in situ) PMID:25446275; (NF stage 31, RNA in situ) PMID:10704879; 11 more
- skp2.L: (NF stage 33 and 34, RNA in situ) PMID:18081928; (NF stage 25, RNA in situ) PMID:18081928; 1 more
